Disease: Von Hippel-Lindau Syndrome
Species: Homo sapiens
Database: DisGeNET, all sources
UMLS: C0019562
Class: Disease or Syndrome

Score 0.3 or more (2):
- VHL (von Hippel-Lindau tumor suppressor)
- CCND1 (cyclin D1)

Score 0.1 to 0.3 (5):
- HIF1A (hypoxia inducible factor 1 subunit alpha)
- RET (ret proto-oncogene)
- SDHB (succinate dehydrogenase complex iron sulfur subunit B)
- VEGFA (vascular endothelial growth factor A)
- TCHP (trichoplein keratin filament binding)

Score below 0.1, mostly text-mined (167):
RAF1, SETD2, EPAS1, SDHD, EPO, PRKN, MUL1, CBLL2, CUL2, MEN1, ELOB, APC, BRCA1, CHGA, FHIT, FN1, NF1, PTEN, RARB, THRB, TP53, CXCR4, ATP2B2, CA9, SARDH,
EPOR, HTC2, IGF1R, MAX, MKI67, PNMT, PTHLH, SDHC, SORD, SST, ELOC, VBP1, PROM1, SDS, RASSF1, DDIT4, BRK1, MIB1, SESN2, SLC49A4, EGLN3, FLCN, MIR155, ADRB2, APEH,
APOH, AR, ATP1B1, BRCA2, CALCA, FLVCR2, CD38, CDH1, CDK4, CDK6, CDKN1A, CDKN1B, CGA, CISH, CLU, DAPK1, DNMT1, EGFR, ERG, F10, FECH, FLT1, GCG, GNA12, GRN,
NR3C1, HPT, IDH2, IGF1, KLRD1, LHX1, MAGEA1, MAZ, MET, MIP, MITF, MMP1, MMP3, MMP14, MST1, MT-CO2, MYBL2, MYC, NF2, NME1, NPY, NTRK1, SERPINE1, PAX2, PDGFRB,
SERPINA1, PIK3CA, PIK3CB, PIK3CD, PIK3CG, PLAU, PTGS2, PYGM, RARA, RB1, RBMY1A1, RHEB, CXCL12, SEC13, SFRP1, SLC2A3, SLC6A2, SLC18A1, SLC18A2, SMN1, SMN2, SPP1, AURKA, STK11, ELOA,
HNF1B, TCP1, TRBV20OR9-2, TGFA, TGFB1, TGFBI, TGM2, TH, TIMP3, WT1, TUSC3, ELL, BAP1, RBX1, CIB1, SIX2, RAB40B, JMJD6, SMUG1, RWDD3, CD274, HILPDA, ANGPTL4, LEF1, PIAS4,
EGLN1, SDHAF2, PBRM1, TMEM127, RAPH1, CDC73, RHBDF2, JADE1, SYVN1, DERL3, TDRD9, HYLS1, RBMY1D, VHLL, MIR21, RBMXL1, MTCO2P12
